Gene list: Abnormal Tibialis Anterior Morphology MP:0003083
Species: Mus musculus
Database: Enrichr library MGI Mammalian Phenotype Level 4 2024
Set type: genes associated with a phenotype
Resource: http://www.informatics.jax.org/

Genes (12):
Lmna, Gars1, Capn3, Rnd3, Ttn, Flnc, Fkrp, Mapt, Ano5, Sgcg, Rps6kb1, Chchd10
